Left-Sided Heart Failure
Homo sapiens, Enrichr library DisGeNET

Set type: genes associated with a disease
Resource: https://www.disgenet.org

Genes (125):
PTGS2, PCSK9, SOD1, PTGS1, SCD, ELOVL6, PRKG1, ACTA2, GATM, FOXE3, TGFBR2, MYLK, KAT8, APOC1, PDPK1, IL1B, PPARG, PPP1R1A, OLR1, HTR2B, SMAD3, CIDEA, APOB, ABCG8, REN,
APCS, ABCG5, GRK2, VWF, PTH, MFAP5, HMOX1, IFNG, XDH, INS, CXCL2, EDN1, CSF2, AVP, ADRB3, SOD2, JARID2, PCK1, FBLN5, RBP4, TGFBR1, CRP, NOX1, PRKAR2B, PNPLA2,
AGT, AGTR1, RETN, LDLR, TP53, GDF15, TNFRSF1A, POMC, CSF3, ATP1A3, EPHX2, HIF1A, NFE2L2, UCP1, MSTN, NPR1, ITGB1, IL6, TNNT2, HSPB1, RAC1, GHRL, MAP2K7, ALB, LDLRAP1,
ADRB1, NOX4, AVPR2, GPX4, TNF, APOE, FBN1, SOD3, LOX, TGFB3, MYH11, ADRA2C, NR3C2, NPPA, SIRT1, PEBP1, SLC9A1, PPARGC1A, FKRP, GSK3B, CYBB, NOS2, NPPB, ELN, UCN2,
NOS3, TGFB2, PRL, FASN, PLAT, CAT, ACLY, ATP2A2, TUBB, NRIP1, NRG1, EDNRA, CCN2, CS, EDNRB, CFD, ACACA, PIK3CG, ADIPOQ, GCG, SERPINE1, PON1, VEGFA, ATP2A1, ACE
